cell-cell self recognition
Dictyostelium discoideum, Gene Ontology annotations

A cell-cell recognition process by which a cell distinguishes between self and non self during cooperative behavior, such as early development.

Identifier: GO:0097656
Parent terms: is a cell-cell recognition
Aspect: biological process
Evidence codes: IGI genetic interaction

Genes annotated directly (2):
- tgrB1 (IPT/TIG domain-containing protein): involved in, IGI with tgrC1 PMID:21700835
- tgrC1 (IPT/TIG domain-containing protein): involved in, IGI with tgrB1 PMID:21700835
